GO term: tRNA decay
Species: Gallus gallus
Database: Gene Ontology annotations
Description: The chemical reactions and pathways resulting in the breakdown of tRNA, transfer RNA, a class of relatively small RNA molecules responsible for mediating the insertion of amino acids into the sequence of nascent polypeptide chains during protein synthesis.
Identifier: GO:0016078
Synonyms: tRNA breakdown; tRNA catabolic process; tRNA catabolism; tRNA degradation
Parent terms: is a tRNA metabolic process; is a RNA catabolic process
Child terms with annotated genes: tRNA surveillance (6)
Aspect: biological process
Evidence codes: IEA electronic annotation

Genes annotated directly (1):
- POP1 (POP1 homolog, ribonuclease P/MRP subunit): involved in, IEA

Further genes annotated to more specific terms (6):
- EXOSC10 (exosome component 10)
- EXOSC2 (exosome component 2)
- EXOSC3 (exosome component 3)
- EXOSC8 (exosome component 8)
- TRNT1 (tRNA nucleotidyl transferase 1)
- ZCCHC7 (zinc finger CCHC-type containing 7)
